Organism: Homo sapiens
Source: Harmonizome dataset PFOCR Pathway Figure Associations 2024
Set type: pathway
Association: protein-pathway associations extracted from figures in published literature
Measurement: association by literature curation

Genes (24):
AR, BAD, BCAR1, BCL2L1, CASP3, CASP8, CASP9, CD82, CDH2, FMO2, FOS, IGF1R, IQGAP1, ITGA6, ITGB1, LAMA3, LAMC3, LYN, PEBP1, RB1, SORBS1, SRD5A1, STAT3, TNFSF10

Set: PMC3083340__F3
Top network affected by MAA (Pathway Figure Optical Character Recognition, )
Study: PMC3083340
Link: https://pfocr.wikipathways.org/figures/PMC3083340__F3.html
